AVAPRITINIB
Homo sapiens, DGIdb

Targets (4):
- CBL (Cbl proto-oncogene): JAX-CKB
- FLT3 (fms related receptor tyrosine kinase 3): JAX-CKB
- KIT (KIT proto-oncogene, receptor tyrosine kinase): inhibitor; CIViC, ChEMBL, GuideToPharmacology, JAX-CKB, OncoKB, TTD
- PDGFRA (platelet derived growth factor receptor alpha): inhibitor; CIViC, ChEMBL, PharmGKB, TTD
